# Rhobtb1

Organism: Mus musculus
Source: miEAA, NPInter mature

microRNAs (6):
- mmu-miR-1192
- mmu-miR-130b-3p
- mmu-miR-129-2-3p
- mmu-miR-495-3p
- mmu-miR-1936
- mmu-miR-3472
